Organism: Escherichia coli K-12
Source: Gene Ontology annotations
Aspect: molecular function
Evidence codes: IBA biological aspect of ancestor; IDA direct assay

Genes annotated directly (1):
- yjeH (L-methionine/branched chain amino acid exporter): enables, IDA PMID:26319875; IBA

GO term: neutral L-amino acid secondary active transmembrane transporter activity
Enables the transfer of a neutral L-amino acid from one side of a membrane to the other, up its concentration gradient. The transporter binds the solute and undergoes a series of conformational changes. Transport works equally well in either direction and is driven by a chemiosmotic source of energy. Secondary active transporters include symporters and antiporters.
Identifier: GO:0005294
Parent terms: is a neutral L-amino acid transmembrane transporter activity; is a secondary active transmembrane transporter activity
Child terms with annotated genes: L-methionine secondary active transmembrane transporter activity (1)
